VAV2
Homo sapiens, miEAA, miRTarBase mature

microRNAs (34):
- hsa-miR-16-5p
- hsa-miR-4300
- hsa-miR-424-5p
- hsa-miR-193b-3p
- hsa-miR-214-3p
- hsa-miR-4524b-3p
- hsa-miR-155-5p
- hsa-miR-6124
- hsa-miR-920
- hsa-miR-15a-5p
- hsa-miR-195-5p
- hsa-miR-873-5p
- hsa-miR-15b-5p
- hsa-miR-3619-5p
- hsa-miR-4753-5p
- hsa-miR-320a-3p
- hsa-miR-4292
- hsa-miR-331-3p
- hsa-miR-4493
- hsa-miR-6838-5p
- hsa-miR-6081
- hsa-miR-761
- hsa-miR-148a-3p
- hsa-miR-5591-5p
- hsa-miR-497-5p
- hsa-miR-6791-5p
- hsa-miR-218-5p
- hsa-miR-6726-5p
- hsa-miR-3192-5p
- hsa-miR-6090
- hsa-miR-6827-5p
- hsa-miR-877-3p
- hsa-miR-6165
- hsa-let-7a-5p
